Organism: Candida dubliniensis CD36
Source: Gene Ontology annotations
Aspect: biological process
Evidence codes: IEA electronic annotation

Genes annotated directly (1):
- CDC6 (AAA family ATPase): acts upstream of or within, IEA

GO term: regulation of protein localization to chromatin
Any process that modulates the frequency, rate or extent of protein localization to chromatin.
Identifier: GO:1905634
Synonyms: regulation of protein localisation to chromatin
Parent terms: is a regulation of protein localization
Regulates: regulates protein localization to chromatin
